Organism: Xenopus tropicalis
Source: Alliance of Genome Resources disease annotations
Evidence codes: IEA electronic annotation

Associated genes (1):
- rac2 (Rac family small GTPase 2): implicated via orthology, IEA based on RAC2 (Hsa)

Disease: immunodeficiency 73c with defective neutrophil chemotaxis and hypogammaglobulinemia
A combined immunodeficiency characterized by onset of recurrent infection in early childhood, impaired neutrophil chemotaxis, decreased B cells, hypogammaglobulinemia, and other variable features that has material basis in homozygous or compound heterozygous mutation in the RAC2 gene on chromosome 22q12.
Identifier: DOID:0112062
Synonyms: IMD73C; immunodeficiency 73C
Parent terms: is a autosomal recessive disease; is a combined immunodeficiency
